Relations of Homo sapiens LINC02908 in curated interaction databases, through Pathway Commons

LINC02908 interacts with PLS1 (IntAct/BioGRID) [PMID 28514442, 33961781]; SEMG1 (IntAct/BioGRID) [PMID 28514442, 33961781]; SEMG2 (IntAct/BioGRID) [PMID 28514442, 33961781]; UBR3 (BioGRID) [PMID 33961781].